Oryctolagus cuniculus: curated Gene Ontology annotations (part 9 of 15)
Source: UniProt-GOA
Evidence codes: EXP inferred from experiment; IC inferred by curator; IDA direct assay; IMP mutant phenotype; IPI physical interaction; ISS sequence or structural similarity; NAS non-traceable author statement; ND no data; TAS traceable author statement

autophagosome assembly (biological process, GO:0000045)
- ATP2A2: involved in, ISS

autophagosome membrane docking (biological process, GO:0016240)
- ATP2A2: involved in, ISS

autophagosome-lysosome fusion (biological process, GO:0061909)
- RAB2A: involved in, ISS

autophagy (biological process, GO:0006914)
- S100A9: involved in, ISS

axon extension involved in axon guidance (biological process, GO:0048846)
- ALCAM: involved in, ISS

axon guidance (biological process, GO:0007411)
- PTPRO: involved in, ISS
- Q28613: involved in, ISS

basement membrane assembly (biological process, GO:0070831)
- RAMP2: involved in, ISS

basement membrane disassembly (biological process, GO:0034769)
- HPN: involved in, ISS

bicarbonate transport (biological process, GO:0015701)
- CFTR: involved in, ISS

bicellular tight junction assembly (biological process, GO:0070830)
- RAMP2: involved in, ISS

bile acid and bile salt transport (biological process, GO:0015721)
- ABCB11: involved in, ISS
- ABCC2: involved in, ISS

bile acid biosynthetic process (biological process, GO:0006699)
- CYP7A1: involved in, ISS
- CYP8B1: involved in, IDA PMID:1400444
- ACOX2: involved in, ISS
- CYP27A1: involved in, ISS

bile acid metabolic process (biological process, GO:0008206)
- ABCB11: involved in, ISS
- NPC1: involved in, ISS
- SCP2: involved in, ISS

bile acid secretion (biological process, GO:0032782)
- NHERF1: involved in, ISS

binding of sperm to zona pellucida (biological process, GO:0007339)
- ZP3: involved in, ISS
- SPA17: involved in, IDA PMID:7525387
- ZP2: involved in, ISS PMID:22472438

biotin import across plasma membrane (biological process, GO:1905135)
- SLC5A6: involved in, ISS

biotin transport (biological process, GO:0015878)
- SLC5A6: involved in, ISS

blastocyst development (biological process, GO:0001824)
- NASP: involved in, ISS

blastocyst formation (biological process, GO:0001825)
- ZP3: involved in, ISS

blood coagulation (biological process, GO:0007596)
- F9: involved in, ISS

blood vessel endothelial cell proliferation involved in sprouting angiogenesis (biological process, GO:0002043)
- BMP4: involved in, ISS

bone development (biological process, GO:0060348)
- SULF1: involved in, ISS
- MYOC: involved in, ISS
- GJA1: involved in, ISS

bone mineralization (biological process, GO:0030282)
- ALOX15: involved in, ISS

bone morphogenesis (biological process, GO:0060349)
- MMP13: involved in, ISS

bone remodeling (biological process, GO:0046849)
- GJA1: involved in, ISS

bradykinin catabolic process (biological process, GO:0010815)
- ACE: involved in, ISS
- MME: involved in, ISS
- G1SQF0: involved in, ISS

brain development (biological process, GO:0007420)
- CX3CR1: involved in, ISS
- BGLAP: involved in, ISS
- CKB: involved in, ISS

branching involved in ureteric bud morphogenesis (biological process, GO:0001658)
- FGF2: involved in, ISS

branching morphogenesis of an epithelial tube (biological process, GO:0048754)
- MMP14: involved in, ISS

brown fat cell differentiation (biological process, GO:0050873)
- Q2TIL1: involved in, ISS
- Q2LDA4: involved in, ISS
- PPARG: involved in, ISS

cAMP biosynthetic process (biological process, GO:0006171)
- ADCY5: involved in, ISS
- ADCY10: involved in, ISS

cGMP biosynthetic process (biological process, GO:0006182)
- NPPA: acts upstream of, ISS

cGMP catabolic process (biological process, GO:0046069)
- PDE2A: involved in, ISS

calcineurin-mediated signaling (biological process, GO:0097720)
- Q8HZM9: involved in, ISS
- PPP3CB: involved in, ISS

calcium import into the mitochondrion (biological process, GO:0036444)
- VDAC1: involved in, ISS

calcium ion homeostasis (biological process, GO:0055074)
- Trpv5: involved in, ISS

calcium ion import across plasma membrane (biological process, GO:0098703)
- CACNA2D1: involved in, IDA PMID:21383000
- Trpv1: involved in, ISS
- Trpv5: involved in, IDA PMID:10085067

calcium ion import into sarcoplasmic reticulum (biological process, GO:1990036)
- ATP2A1: involved in, IMP PMID:29081402; involved in, IDA PMID:19708671

calcium ion transmembrane transport (biological process, GO:0070588)
- RYR3: involved in, IDA PMID:10358090; involved in, IDA PMID:11353864
- CACNA1S: involved in, IDA PMID:27621462; involved in, IDA PMID:15201141; involved in, NAS PMID:22982493
- Trpv1: involved in, ISS
- CACNG1: involved in, NAS PMID:22982493
- Trpv5: involved in, IDA PMID:29323279
- CACNA1C: involved in, ISS; involved in, IDA PMID:25527503
- CACNA2D1: involved in, NAS PMID:22982493
- ATP2A2: involved in, ISS
- CACNB1: involved in, NAS PMID:22982493
- RYR1: involved in, IDA PMID:27662087
- Ryanodine 1 complex: involved in, IDA PMID:27662087
- Ryanodine 3 complex: involved in, IDA PMID:11353864
- Cav1.1 voltage-gated calcium channel complex, CACNA2D1-CACNB1-CACNG1 variant: involved in, NAS PMID:22982493

calcium ion transmembrane transport via high voltage-gated calcium channel (biological process, GO:0061577)
- CACNA1C: involved in, IMP PMID:23145875; involved in, IDA PMID:25527503
- CACNB3: involved in, ISS

calcium ion transport (biological process, GO:0006816)
- LOC100348776: involved in, ISS
- Trpv5: involved in, ISS
- RYR2: involved in, ISS
- RAMP2: involved in, ISS
- ATP2A1: involved in, IDA PMID:11438520; involved in, ISS; involved in, IDA PMID:9575189
- CACNA1B: involved in, IDA PMID:16049174
- Q6PQ41: involved in, ISS
- CNGA2: involved in, ISS

calcium ion transport into cytosol (biological process, GO:0060402)
- CACNA1C: involved in, IDA PMID:8232554; involved in, IDA PMID:25527503

calcium-mediated signaling (biological process, GO:0019722)
- LOC100348776: involved in, ISS
- RYR2: involved in, ISS
- EDNRB: involved in, ISS
- GNA15: acts upstream of or within positive effect, IPI with UniProtKB:P41146 PMID:10571060; acts upstream of or within positive effect, IPI with UniProtKB:Q16581 PMID:10571060

canalicular bile acid transport (biological process, GO:0015722)
- ABCB11: involved in, IMP PMID:20398791; involved in, IMP PMID:24711118; involved in, ISS

cap-independent translational initiation (biological process, GO:0002190)
- RBM4: involved in, ISS

cardiac conduction (biological process, GO:0061337)
- CACNA1C: involved in, ISS

cardiac epithelial to mesenchymal transition (biological process, GO:0060317)
- Q6T7C3: involved in, ISS
- TGFBR1: involved in, ISS
- TGFB2: involved in, ISS
- BMP2: involved in, ISS

cardiac muscle cell action potential (biological process, GO:0086001)
- KCND2: involved in, ISS

cardiac muscle cell development (biological process, GO:0055013)
- CXADR: involved in, ISS
- MYH11: involved in, ISS

cardiac muscle cell proliferation (biological process, GO:0060038)
- Q6T7C3: involved in, ISS
- TGFB2: involved in, ISS

cardiac muscle thin filament assembly (biological process, GO:0071691)
- NEBL: involved in, ISS

cardioblast differentiation (biological process, GO:0010002)
- Q6T7C3: involved in, ISS
- TGFB2: involved in, ISS

cardiocyte differentiation (biological process, GO:0035051)
- BMP2: involved in, ISS

cardiolipin metabolic process (biological process, GO:0032048)
- PNPLA8: involved in, ISS

cartilage condensation (biological process, GO:0001502)
- SULF1: involved in, ISS

cartilage development (biological process, GO:0051216)
- SULF1: involved in, ISS
- HYAL1: involved in, ISS
- HYAL2: involved in, ISS

caveola assembly (biological process, GO:0070836)
- CAV2: involved in, ISS PMID:12633858

caveolin-mediated endocytosis (biological process, GO:0072584)
- MLC1: involved in, ISS

cell activation (biological process, GO:0001775)
- LOC100348776: involved in, ISS

cell adhesion (biological process, GO:0007155)
- ALCAM: involved in, ISS
- SULF1: involved in, ISS

cell adhesion molecule production (biological process, GO:0060352)
- PPIA: involved in, ISS

cell killing (biological process, GO:0001906)
- C9: involved in, ISS

cell migration (biological process, GO:0016477)
- CD63: involved in, ISS
- PODXL: involved in, ISS
- MMP14: involved in, ISS
- Q6T7C3: involved in, ISS
- TGFB2: involved in, ISS

cell migration involved in sprouting angiogenesis (biological process, GO:0002042)
- VEGFA: involved in, ISS

cell morphogenesis (biological process, GO:0000902)
- Q6T7C3: involved in, ISS
- PTPRO: involved in, ISS
- TGFB2: involved in, ISS
- Q28613: involved in, ISS
- MED1: involved in, ISS

cell surface receptor protein tyrosine kinase signaling pathway (biological process, GO:0007169)
- AHI1: involved in, ISS

cell surface receptor signaling pathway via JAK-STAT (biological process, GO:0007259)
- STAT1: involved in, ISS

cell-cell adhesion (biological process, GO:0098609)
- CD34: involved in, ISS

cell-cell junction assembly (biological process, GO:0007043)
- FLCN: involved in, ISS
- PKP4: involved in, ISS

cell-cell junction organization (biological process, GO:0045216)
- Q6T7C3: involved in, ISS
- TGFB3: involved in, ISS
- TGFB2: involved in, ISS
- CXADR: involved in, ISS

cell-cell signaling (biological process, GO:0007267)
- LOC100348776: involved in, ISS
- Q6PVU4: involved in, ISS

cell-matrix adhesion (biological process, GO:0007160)
- CD63: involved in, ISS

cellobiose catabolic process (biological process, GO:2000892)
- LCT: involved in, ISS

cellular defense response (biological process, GO:0006968)
- LBP: involved in, IDA PMID:2402637

cellular detoxification (biological process, GO:1990748)
- MT3: involved in, ISS

cellular detoxification of aldehyde (biological process, GO:0110095)
- ALDH1A1: involved in, IC PMID:12941160

cellular response to ATP (biological process, GO:0071318)
- RYR3: involved in, IDA PMID:10358090
- Trpv1: involved in, ISS

cellular response to UV (biological process, GO:0034644)
- EIF2S1: involved in, ISS

cellular response to UV-A (biological process, GO:0071492)
- MME: involved in, ISS
- TIMP1: involved in, ISS
- MMP1: involved in, ISS
- MMP2: involved in, ISS
- MMP3: involved in, ISS

cellular response to UV-B (biological process, GO:0071493)
- MME: involved in, ISS
- HYAL1: involved in, ISS
- HYAL2: involved in, ISS

cellular response to acidic pH (biological process, GO:0071468)
- Trpv1: involved in, ISS
- SLC9A1: involved in, ISS

cellular response to alkaloid (biological process, GO:0071312)
- Trpv1: involved in, ISS
- HTR1B: involved in, ISS

cellular response to amino acid starvation (biological process, GO:0034198)
- IMPACT: involved in, ISS
- EIF2S1: involved in, ISS

cellular response to amino acid stimulus (biological process, GO:0071230)
- CAPN2: involved in, ISS

cellular response to cAMP (biological process, GO:0071320)
- HCN4: involved in, ISS
- HCN1: involved in, ISS
- CFTR: involved in, ISS
- AANAT: involved in, ISS

cellular response to cGMP (biological process, GO:0071321)
- PDE2A: involved in, ISS

cellular response to caffeine (biological process, GO:0071313)
- RYR3: involved in, IDA PMID:10358090
- CACNA1S: involved in, IDA PMID:15201141
- RYR2: involved in, ISS
- RYR1: involved in, IDA PMID:27662087; involved in, IDA PMID:12732639; involved in, ISS

cellular response to calcium ion (biological process, GO:0071277)
- RYR3: involved in, IDA PMID:10358090
- DPEP1: involved in, ISS
- RYR1: involved in, IDA PMID:27662087
- SLC25A24: involved in, ISS
- ALOX15: involved in, ISS

cellular response to calcium ion starvation (biological process, GO:0072732)
- ALB: involved in, ISS

cellular response to camptothecin (biological process, GO:0072757)
- RAD51: involved in, ISS

cellular response to cholesterol (biological process, GO:0071397)
- CYP7A1: involved in, ISS
- MLC1: involved in, ISS

cellular response to cytokine stimulus (biological process, GO:0071345)
- MME: involved in, ISS
- DPYSL3: involved in, ISS

cellular response to diacyl bacterial lipopeptide (biological process, GO:0071726)
- CD14: involved in, ISS

cellular response to epidermal growth factor stimulus (biological process, GO:0071364)
- EEF1A1: involved in, ISS
- MED1: involved in, ISS

cellular response to fatty acid (biological process, GO:0071398)
- UCP1: involved in, ISS

cellular response to fibroblast growth factor stimulus (biological process, GO:0044344)
- HYAL2: involved in, ISS

cellular response to flavonoid (biological process, GO:1905396)
- IP6K2: involved in, ISS

cellular response to forskolin (biological process, GO:1904322)
- ADCY5: involved in, ISS
- CFTR: involved in, ISS

cellular response to fructose stimulus (biological process, GO:0071332)
- SLC2A5: involved in, ISS

cellular response to glucocorticoid stimulus (biological process, GO:0071385)
- NR3C1: involved in, ISS
- ANXA1: involved in, ISS

cellular response to glucose stimulus (biological process, GO:0071333)
- KCNB1: involved in, ISS
- OGT: involved in, ISS
- CYP7A1: involved in, ISS

cellular response to granulocyte macrophage colony-stimulating factor stimulus (biological process, GO:0097011)
- PDE2A: involved in, ISS

cellular response to growth factor stimulus (biological process, GO:0071363)
- RPS6KB1: involved in, ISS

cellular response to heat (biological process, GO:0034605)
- Trpv1: involved in, ISS
- IL1A: involved in, ISS

cellular response to hormone stimulus (biological process, GO:0032870)
- UCP1: involved in, ISS

cellular response to hypoxia (biological process, GO:0071456)
- NGB: involved in, ISS
- KCND2: involved in, ISS
- VEGFA: involved in, ISS

cellular response to insulin stimulus (biological process, GO:0032869)
- Q2TIL1: involved in, ISS
- Q2LDA4: involved in, ISS
- PPARG: involved in, ISS
- BGLAP: involved in, ISS

cellular response to interleukin-1 (biological process, GO:0071347)
- HYAL1: involved in, ISS
- HYAL2: involved in, ISS

cellular response to interleukin-13 (biological process, GO:0035963)
- ALOX15: involved in, ISS

cellular response to interleukin-6 (biological process, GO:0071354)
- ST3GAL6: involved in, ISS

cellular response to ionizing radiation (biological process, GO:0071479)
- RAD51: involved in, ISS

cellular response to lipopolysaccharide (biological process, GO:0071222)
- CD14: involved in, ISS

cellular response to macrophage colony-stimulating factor stimulus (biological process, GO:0036006)
- PDE2A: involved in, ISS

cellular response to magnesium ion (biological process, GO:0071286)
- RYR3: involved in, IDA PMID:10358090
- FBP1: involved in, ISS
- SLFN14: involved in, IDA PMID:25996083

cellular response to manganese ion (biological process, GO:0071287)
- SLFN14: involved in, IDA PMID:25996083

cellular response to nerve growth factor stimulus (biological process, GO:1990090)
- ACAP2: involved in, ISS

cellular response to nitric oxide (biological process, GO:0071732)
- DPEP1: involved in, ISS

cellular response to nutrient levels (biological process, GO:0031669)
- KCNB1: involved in, ISS

cellular response to oxidative stress (biological process, GO:0034599)
- PPARGC1A: involved in, ISS
- PPIA: involved in, ISS

cellular response to pH (biological process, GO:0071467)
- HYAL1: involved in, ISS

cellular response to phosphate starvation (biological process, GO:0016036)
- SLC34A1: involved in, IDA PMID:7733319

cellular response to platelet-derived growth factor stimulus (biological process, GO:0036120)
- HYAL1: involved in, ISS

cellular response to reactive oxygen species (biological process, GO:0034614)
- MT3: involved in, ISS
- UCP1: involved in, ISS

cellular response to starvation (biological process, GO:0009267)
- FNIP1: involved in, ISS
- ALB: involved in, ISS

cellular response to steroid hormone stimulus (biological process, GO:0071383)
- NR3C1: involved in, ISS

cellular response to transforming growth factor beta stimulus (biological process, GO:0071560)
- HYAL2: involved in, ISS

cellular response to triacyl bacterial lipopeptide (biological process, GO:0071727)
- CD14: involved in, ISS

cellular response to tumor necrosis factor (biological process, GO:0071356)
- CHI3L1: involved in, ISS

cellular response to type II interferon (biological process, GO:0071346)
- AIF1: involved in, ISS

cellular response to vascular endothelial growth factor stimulus (biological process, GO:0035924)
- RAMP2: involved in, ISS

cellular response to virus (biological process, GO:0098586)
- HSP90AA1: involved in, ISS

cellular response to xenobiotic stimulus (biological process, GO:0071466)
- PPM1F: involved in, ISS
- Q2TIL1: involved in, ISS
- Q2LDA4: involved in, ISS
- FBP1: involved in, ISS
- HTR1B: involved in, ISS

cellular response to zinc ion (biological process, GO:0071294)
- P11957: involved in, ISS
- P80292: involved in, ISS
- P80291: involved in, ISS
- P18055: involved in, ISS
- P80289: involved in, ISS
- P80290: involved in, ISS

cellular senescence (biological process, GO:0090398)
- TP53: involved in, ISS

central nervous system development (biological process, GO:0007417)
- EIF2B2: involved in, ISS

central nervous system neuron differentiation (biological process, GO:0021953)
- SPOCK1: involved in, ISS

cerebellar Purkinje cell differentiation (biological process, GO:0021702)
- Q6PVU4: involved in, ISS

cerebellar Purkinje cell-granule cell precursor cell signaling (biological process, GO:0021937)
- Q6PVU4: involved in, ISS

cerebellum development (biological process, GO:0021549)
- Q6PVU4: involved in, ISS

cervix development (biological process, GO:0060067)
- Q6PVU4: involved in, ISS

chemotaxis (biological process, GO:0006935)
- LOC100348776: involved in, ISS

chloride ion homeostasis (biological process, GO:0055064)
- SLC12A4: involved in, IDA PMID:10347194

chloride transmembrane transport (biological process, GO:1902476)
- CFTR: involved in, ISS
- KCNK1: involved in, ISS
- SLC1A1: involved in, ISS

chloride transport (biological process, GO:0006821)
- CLCN6: involved in, ISS

cholesterol catabolic process (biological process, GO:0006707)
- CYP7A1: involved in, ISS
- CYP27A1: involved in, ISS

cholesterol efflux (biological process, GO:0033344)
- APOE: involved in, ISS

cholesterol homeostasis (biological process, GO:0042632)
- ABCB11: involved in, ISS
- NPC1: involved in, ISS
- CYP7A1: involved in, ISS

cholesterol metabolic process (biological process, GO:0008203)
- CYP11A1: involved in, ISS
- LCAT: involved in, ISS

cholesterol transport (biological process, GO:0030301)
- CETP: involved in, IDA PMID:24293641

choline transport (biological process, GO:0015871)
- SLC22A1: involved in, ISS
- SLC22A2: involved in, ISS

chondrocyte development (biological process, GO:0002063)
- SULF1: involved in, ISS
- BMPR1B (Serine/threonine-protein kinase receptor): involved in, ISS

chondrocyte differentiation (biological process, GO:0002062)
- BMP4: involved in, ISS

chromatin remodeling (biological process, GO:0006338)
- MYC: involved in, ISS

chromosomal DNA methylation maintenance following DNA replication (biological process, GO:0141119)
- HLTF: involved in, ISS

chromosome organization (biological process, GO:0051276)
- MYC: involved in, ISS

chylomicron remnant clearance (biological process, GO:0034382)
- APOE: involved in, ISS

ciliary neurotrophic factor-mediated signaling pathway (biological process, GO:0070120)
- CNTF: involved in, ISS

cilium assembly (biological process, GO:0060271)
- AHI1: involved in, ISS
- G1TDN2: involved in, ISS (results in morphogenesis of sperm flagellum)
- ATP6V1D: involved in, ISS

circadian behavior (biological process, GO:0048512)
- TP53: involved in, ISS

circadian regulation of gene expression (biological process, GO:0032922)
- PPP1CB: involved in, ISS
- OGT: involved in, ISS
- PPP1CA: involved in, ISS
- CSNK1D: involved in, ISS
- AHR: involved in, ISS

circadian regulation of translation (biological process, GO:0097167)
- RBM4: involved in, ISS

circadian rhythm (biological process, GO:0007623)
- DYRK1A: involved in, ISS
- AANAT: involved in, ISS

circadian sleep/wake cycle, sleep (biological process, GO:0050802)
- PLN: involved in, ISS

citrate metabolic process (biological process, GO:0006101)
- ACO1: involved in, ISS

club cell differentiation (biological process, GO:0060486)
- WFDC2 (WAP four-disulfide core domain protein 2): involved in, ISS

clustering of voltage-gated sodium channels (biological process, GO:0045162)
- MYOC: involved in, ISS

cochlea morphogenesis (biological process, GO:0090103)
- HPN: involved in, ISS

cognition (biological process, GO:0050890)
- BGLAP: involved in, ISS
- APP: acts upstream of or within, ISS

collagen catabolic process (biological process, GO:0030574)
- MMP13: involved in, ISS

collagen fibril organization (biological process, GO:0030199)
- Q6T7C3: involved in, ISS
- TGFB2: involved in, ISS

comma-shaped body morphogenesis (biological process, GO:0072049)
- Q6PVU4: involved in, ISS

complement activation (biological process, GO:0006956)
- C8G: involved in, ISS
- C9: involved in, ISS
- C8B: involved in, ISS
- C8A: involved in, ISS

complement activation, GZMK pathway (biological process, GO:0160257)
- C8G: involved in, ISS
- C9: involved in, ISS
- C3: involved in, ISS
- C8B: involved in, ISS
- C8A: involved in, ISS

complement activation, alternative pathway (biological process, GO:0006957)
- C3: involved in, ISS

complement activation, classical pathway (biological process, GO:0006958)
- C3: involved in, ISS

complement activation, lectin pathway (biological process, GO:0001867)
- C3: involved in, ISS

cornea development in camera-type eye (biological process, GO:0061303)
- KRT12 (Keratin, type I cytoskeletal 12): involved in, ISS

creatine transmembrane transport (biological process, GO:0015881)
- SLC6A8: involved in, ISS

creatinine metabolic process (biological process, GO:0046449)
- MME: involved in, ISS

cyclooxygenase pathway (biological process, GO:0019371)
- PTGS2: involved in, ISS

cytidine transport (biological process, GO:0015861)
- SLC28A1: involved in, ISS

cytokinetic process (biological process, GO:0032506)
- ANXA11: involved in, ISS

cytoplasmic microtubule organization (biological process, GO:0031122)
- CRIPT: involved in, ISS

cytoplasmic stress granule assembly (biological process, GO:0034063)
- ANG: involved in, ISS

cytoplasmic translation (biological process, GO:0002181)
- SARS1: involved in, ISS

cytoplasmic translational initiation (biological process, GO:0002183)
- EIF2S2: involved in, ISS PMID:31836389
- EIF2B4: involved in, ISS PMID:27023709
- EIF2S3: involved in, ISS PMID:31836389
- EIF2B5: involved in, ISS PMID:27023709
- EIF2B2: involved in, ISS PMID:27023709

cytoskeleton organization (biological process, GO:0007010)
- LOC100348776: involved in, ISS

cytosol to ERGIC protein transport (biological process, GO:0106273)
- TMED10: involved in, ISS

cytosolic ribosome hibernation (biological process, GO:0141014)
- SERBP1: involved in, ISS

dTMP biosynthetic process (biological process, GO:0006231)
- SHMT1: involved in, ISS

defense response to Gram-negative bacterium (biological process, GO:0050829)
- LOC100358571: involved in, ISS
- LBP: involved in, IDA PMID:2402637
- Dmbt1: involved in, ISS

defense response to Gram-positive bacterium (biological process, GO:0050830)
- LOC100358571: involved in, ISS
- PLA2G2A: involved in, ISS
- Dmbt1: involved in, ISS

defense response to bacterium (biological process, GO:0042742)
- NOD2: involved in, ISS

defense response to fungus (biological process, GO:0050832)
- HRG: involved in, ISS

defense response to virus (biological process, GO:0051607)
- F2RL1: involved in, ISS

deltoid tuberosity development (biological process, GO:0035993)
- BMP4: involved in, ISS

detection of hypoxia (biological process, GO:0070483)
- TGFB3: involved in, ISS

detection of light stimulus involved in visual perception (biological process, GO:0050908)
- GRM6: involved in, ISS

detection of mechanical stimulus involved in sensory perception of sound (biological process, GO:0050910)
- HPN: involved in, ISS

determination of digestive tract left/right asymmetry (biological process, GO:0071907)
- G1TF43: involved in, ISS

determination of heart left/right asymmetry (biological process, GO:0061371)
- G1TF43: involved in, ISS

detoxification (biological process, GO:0098754)
- Ugt1a4: involved in, ISS

diacylglycerol catabolic process (biological process, GO:0046340)
- PLB1: involved in, IDA PMID:8509424

dichotomous subdivision of terminal units involved in lung branching (biological process, GO:0060448)
- G1SQF0: involved in, ISS

diet induced thermogenesis (biological process, GO:0002024)
- SCT: involved in, ISS
- SCTR: involved in, ISS
- SORL1: involved in, ISS

digestion (biological process, GO:0007586)
- DAO: involved in, ISS

dipeptide import across plasma membrane (biological process, GO:0140206)
- SLC15A2: involved in, ISS
- SLC15A1: involved in, IDA PMID:8139693

dopamine biosynthetic process (biological process, GO:0042416)
- Q6T7C3: involved in, ISS
- DAO: involved in, ISS

dorsal spinal cord interneuron posterior axon guidance (biological process, GO:0097379)
- Q6PVU4: involved in, ISS

dorsal/ventral pattern formation (biological process, GO:0009953)
- Q6PVU4: involved in, ISS

double-strand break repair (biological process, GO:0006302)
- CSNK2A1: involved in, ISS

double-strand break repair involved in meiotic recombination (biological process, GO:1990918)
- RAD51: involved in, ISS

double-strand break repair via homologous recombination (biological process, GO:0000724)
- RAD51: involved in, ISS

early endosome to late endosome transport (biological process, GO:0045022)
- RAB7A: involved in, ISS

ectoderm formation (biological process, GO:0001705)
- Q6PVU4: involved in, ISS

egg coat formation (biological process, GO:0035803)
- ZP3: involved in, ISS

elastic fiber assembly (biological process, GO:0048251)
- MYH11: involved in, ISS

embryo implantation (biological process, GO:0007566)
- SOD1: involved in, ISS

embryonic digestive tract development (biological process, GO:0048566)
- Q6T7C3: involved in, ISS
- TGFB2: involved in, ISS

embryonic heart tube left/right pattern formation (biological process, GO:0060971)
- G1TF43: involved in, ISS

embryonic heart tube morphogenesis (biological process, GO:0003143)
- RYR2: involved in, ISS
- G1TF43: involved in, ISS

embryonic limb morphogenesis (biological process, GO:0030326)
- G1TF43: involved in, ISS

embryonic morphogenesis (biological process, GO:0048598)
- YBX1: involved in, ISS

embryonic pattern specification (biological process, GO:0009880)
- Q6PVU4: involved in, ISS

embryonic retina morphogenesis in camera-type eye (biological process, GO:0060059)
- Q6PVU4: involved in, ISS

embryonic skeletal system development (biological process, GO:0048706)
- SULF1: involved in, ISS

embryonic skeletal system morphogenesis (biological process, GO:0048704)
- G1TF43: involved in, ISS

embryonic viscerocranium morphogenesis (biological process, GO:0048703)
- Q6PVU4: involved in, ISS

endochondral bone morphogenesis (biological process, GO:0060350)
- BMPR1B: involved in, ISS
- BMPR2 (Bone morphogenetic protein receptor type-2): involved in, ISS

endochondral ossification (biological process, GO:0001958)
- BMP4: involved in, ISS

endocrine signaling (biological process, GO:0038002)
- Q2TIL1: involved in, ISS
- Q2LDA4: involved in, ISS

endocytic recycling (biological process, GO:0032456)
- ACAP2: involved in, ISS

endoderm formation (biological process, GO:0001706)
- Q6PVU4: involved in, ISS

endoplasmic reticulum organization (biological process, GO:0007029)
- CAV2: involved in, ISS

endoplasmic reticulum to Golgi vesicle-mediated transport (biological process, GO:0006888)
- SEC16B: involved in, ISS

endosome to melanosome transport (biological process, GO:0035646)
- CD63: involved in, ISS

endosome to plasma membrane protein transport (biological process, GO:0099638)
- RAB7A: involved in, ISS

endothelial cell activation (biological process, GO:0042118)
- PPIA: involved in, ISS
- TGFBR1: involved in, ISS

endothelial cell chemotaxis (biological process, GO:0035767)
- VEGFA: involved in, ISS

endothelial cell proliferation (biological process, GO:0001935)
- CD34: involved in, ISS

endothelial tube morphogenesis (biological process, GO:0061154)
- BSG: involved in, ISS

endothelin receptor signaling pathway (biological process, GO:0086100)
- EDNRB: involved in, ISS

energy homeostasis (biological process, GO:0097009)
- PPARGC1A: involved in, ISS
- FLCN: involved in, ISS
- GPBAR1: involved in, ISS

entrainment of circadian clock by photoperiod (biological process, GO:0043153)
- PPP1CB: involved in, ISS
- RBM4: involved in, ISS
- PPP1CA: involved in, ISS
- TP53: involved in, ISS

eosinophil chemotaxis (biological process, GO:0048245)
- LOC100348776: involved in, ISS

eosinophil degranulation (biological process, GO:0043308)
- LOC100348776: involved in, ISS

epidermis development (biological process, GO:0008544)
- YBX1: involved in, ISS

epigenetic regulation of gene expression (biological process, GO:0040029)
- U3KMC4: involved in, ISS

epithelial cell differentiation (biological process, GO:0030855)
- KRT3 (Keratin, type II cytoskeletal 3): involved in, IDA PMID:2424919
- Q6T7C3: acts upstream of, ISS
- TGFB2: acts upstream of, ISS
